Organism: Mus musculus
Source: Rat Genome Database disease ontology annotations
Evidence codes: IAGP association of genotype and phenotype; ISO sequence orthology

Genes annotated directly (13):
- C3 (complement component 3): ISO PMID:7561187
- Ctla4 (cytotoxic T-lymphocyte-associated protein 4): ISO PMID:20945034
- Cxcl15 (C-X-C motif chemokine ligand 15): severity, ISO PMID:26800845
- Foxp3 (forkhead box P3): ISO PMID:20945034 | disease progression, ISO PMID:28101786
- H2-Ab1 (histocompatibility 2, class II antigen A, beta 1): susceptibility, ISO PMID:25729550
- Hnrnpa1 (heterogeneous nuclear ribonucleoprotein A1): ISO PMID:11984596
- Il21 (interleukin 21): ISO PMID:28378248
- Il27 (interleukin 27): ISO PMID:24041428
- Klrk1 (killer cell lectin-like receptor subfamily K, member 1): susceptibility, ISO PMID:22170554
- Mmp2 (matrix metallopeptidase 2): ISO PMID:10464559
- Nfkb1 (nuclear factor of kappa light polypeptide gene enhancer in B cells 1, p105): susceptibility, ISO PMID:22170554
- Tnfrsf18 (tumor necrosis factor receptor superfamily, member 18): ISO PMID:20945034 | disease progression, ISO PMID:28101786
- Zeb1 (zinc finger E-box binding homeobox 1): IAGP from MouseDO

Disease: HTLV-1-associated myelopathy/tropical spastic paraparesis
A viral infectious disease that results in inflammation located in spinal cord, has material basis in human T-cell leukemia virus type 1 (Deltaretrovirus priTlym1), which is transmitted by sexual contact, and transmitted by breast feeding. The infection has symptom spastic weakness of both legs, has symptom muscle stiffness, has symptom sensory disturbance, and has symptom spasms.
Identifier: DOID:321
Synonyms: familial spastic paraparesis, HTLV-1-associated; HAM; HAM/TSP; HTLV-1-associated myelopathy; HTLV-1-associated myelopathy/tropical spastic paraparesis; HTLV-associated myelopathy
Parent terms: is a myelitis; is a Spastic Paraparesis; is a HTLV-I Infections
